Megalencephaly-postaxial polydactyly-ventriculomegaly-neuroblastoma syndrome
Homo sapiens, Orphanet rare diseases and associated genes

Identifier: ORPHA:730286
Parent terms: is a Multiple congenital anomalies/dysmorphic syndrome-intellectual disability; is a Genetic multiple congenital anomalies/dysmorphic syndrome-intellectual disability

Associated genes (1):
- MYCN (MYCN proto-oncogene, bHLH transcription factor): disease-causing germline mutation(s) (gain of function), PMID:37710961
